# GW639905A

Organism: Homo sapiens
Source: Probes & Drugs

Targets (11):
- RIPK3 (receptor interacting serine/threonine kinase 3): inhibitor; biochemical pActivity 5.73
- TP53RK (TP53 regulating kinase): inhibitor; biochemical pActivity 5.73
- CDK9 (cyclin dependent kinase 9): inhibitor; biochemical pActivity 5.62
- MAP2K1 (mitogen-activated protein kinase kinase 1): inhibitor; biochemical pActivity 5.79
- CDK17 (cyclin dependent kinase 17): inhibitor; biochemical pActivity 5.7
- ILK (integrin linked kinase): inhibitor; biochemical pActivity 5.76
- NQO1 (NAD(P)H quinone dehydrogenase 1): inhibitor; biochemical pActivity 5.83
- CSNK1A1 (casein kinase 1 alpha 1): inhibitor; biochemical pActivity 5.72
- HCK (HCK proto-oncogene, Src family tyrosine kinase): inhibitor; biochemical pActivity 6.27
- AKT3 (AKT serine/threonine kinase 3): inhibitor; biochemical pActivity 6.02
- AKT2 (AKT serine/threonine kinase 2): inhibitor; biochemical pActivity 5.72
